SEC23B
Homo sapiens, miEAA, NPInter mature

microRNAs (32):
- hsa-miR-502-3p
- hsa-miR-548w
- hsa-miR-2053
- hsa-miR-6893-3p
- hsa-miR-126-3p
- hsa-miR-613
- hsa-miR-1-3p
- hsa-miR-548a-5p
- hsa-miR-670-3p
- hsa-miR-4500
- hsa-miR-548j-5p
- hsa-miR-449c-3p
- hsa-miR-206
- hsa-miR-493-5p
- hsa-miR-559
- hsa-miR-4458
- hsa-miR-330-3p
- hsa-miR-548b-3p
- hsa-miR-802
- hsa-miR-370-3p
- hsa-miR-4305
- hsa-miR-548n
- hsa-miR-548d-3p
- hsa-miR-362-3p
- hsa-miR-3146
- hsa-miR-532-3p
- hsa-miR-194-5p
- hsa-miR-6835-3p
- hsa-miR-548c-3p
- hsa-miR-548i
- hsa-miR-944
- hsa-miR-548h-5p
